# GO0033603 positive regulation of dopamine secretion

Organism: Mus musculus
Source: miEAA, miRWalk GO mature

microRNAs (14):
mmu-miR-9-5p, mmu-miR-17-5p, mmu-miR-7b-5p, mmu-miR-140-5p, mmu-miR-19b-3p, mmu-miR-758-3p, mmu-miR-27b-3p, mmu-miR-124-3p, mmu-miR-181a-5p, mmu-miR-340-5p, mmu-miR-301b-3p, mmu-miR-34b-5p, mmu-miR-15a-5p, mmu-miR-149-5p
